# PMC7465511 F2

Organism: Homo sapiens
Source: Enrichr library PFOCR Pathways 2023
Set type: genes read from a pathway figure of a published paper
Resource: https://pfocr.wikipathways.org/

Genes (26):
BAP1 BCL2 BRD4 DNMT3A EED EPOR EZH2 GATA1 IDH1 IDH2 JAK2 JARID2 KL ME3 MEIS1 MMUT MPL MTOR RUNX1 SOX4 SRSF2 SUZ12 TET2 TPO U2AF1
ZRSR2

Study: PMC7465511
